Organism: Homo sapiens
Source: ChEA3 tissue library, all tissues
Content: genes co-expressed with the factor in samples of this tissue

Co-expressed genes (300):
CERKL, CDK6, SPN, HHEX, GOLGA8N, RUNX1, FAM117A, MACROH2A1, SERPINB1, CAT, LMO2, RAB44, RPS6, LYL1, P2RX1, ITGA4, ANP32B, PRSS57, TOP2B, FLT3, GNA15, SEPTIN6, ARHGEF6, BTK, GOLGA8J,
NUCB2, NRROS, HOXA9, STAT5A, ATP8B4, AK2, CBFA2T3, CPA3, ARMH1, GFI1, NUP210, MS4A3, RPS3A, CLEC11A, EGFL7, BAHCC1, RPL9P8, NFE2, CD34, GCSAML, IKZF1, STING1, ERG, TPT1, EEF1G,
IQGAP2, TFEC, STT3B, CD164, ETV6, RPL5, GAPT, RNASE2, MPO, HSH2D, DYNLT5, ABHD14B, FUT4, TGFBRAP1, CHD1L, RPL3, CYTL1, TAL1, CGGBP1, PPP6R1, ACSM3, EIF3E, TARBP1, GATA2, PRSS21,
EMID1, GTF3A, BMP2K, TFDP2, IRAK3, TOP1MT, NCKAP1L, MATK, ACSS1, HOXA10, SLC39A3, MAN2A2, LRRC75A, RPS4X, FAM30B, CDCA7, KCNAB2, RHEX, ATP2A3, STK26, ST8SIA6, RPS2, SPNS3, UNC13D, LAIR1,
SUZ12, ANKRD28, CD38, IL12A, LGALS9, PARVG, BTF3, PTPN7, INPP5D, CNTRL, FLI1, RAG1, DOCK2, CLINT1, RNF220, ANKRD27, ZFP36L2, PIK3CG, FAM178B, DPY19L2, ESYT2, RNASE3, RCSD1, CCND3, RP11-488L18.4,
RREB1, PDS5A, PROSER2, IMPDH2, DUT, ARHGDIB, SETDB2, VAMP8, SMIM24, RPL10A, SYK, ZRANB2, FGFR1OP2, TSPAN32, NPR3, NRIP1, ZKSCAN8, LEF1, C3orf80, TOPBP1, ABO, EMB, POLD1, PDE7A, HNRNPD,
NMNAT3, PROM1, GRK2, GSE1, RPL29, FAM30C, ABCB10, CTBP2P6, SRSF2, INKA1, PABPC1, RAG2, HSD17B11, NMI, STAT5B, KIT, KCNH2, ZBED3, MAPK14, CTSG, C11orf21, RFLNB, MSRB3, NOP53, MYO1G,
TMX3, NXF3, EEF1B2, RPLP0, RPL12, RUNX2, MFNG, P2RY8, KLF1, PHF19, RPS3, ABCB10P4, SIGLEC12, PRAM1, ADA, IL9R, RP11-69L16.5, UBA7, ELF1, MED13L, LBR, RFX7, AC010733.5, COL24A1, WDFY2,
AC012314.1, AC012314.2, AC012314.3, AC012314.4, AC012314.5, AC012314.6, VAV3, CPXM1, NGLY1, SLC17A9, RPL14, KEL, TSPOAP1, NT5M, EPHB6, ABRAXAS1, HNRNPA3, NUP153, CPT1A, ATP6V0A2, MAZ, MBNL1, ERLIN1, CPSF6, PIM1,
ERMAP, YEATS4, TAOK3, GTSF1, HMGB2, HNRNPA1, MPP1, MAPKAPK3, POM121L4P, CEBPE, ARHGAP4, POLE, RPL22, ZNF354A, STAG3L3, SPINK2, SLFN11, TYMS, RBM26, ALDH1A2, NPW, TAPT1, RFX8, PIKFYVE, PDCD2,
LMNB1, CHST11, CEBPA, METAP1D, MCM2, ELANE, ANP32A, MIS18BP1, GRAMD4, MTND3P22, LGALS8, FES, DOCK11, RP11-262D11.2, H1-10, RP11-496H1.1, RP11-43D4.2, PRKCB, GALNT7, NUP214, MCM7, TEC, AFF1, TALDO1, ANAPC1,
GMFG, SRGN, UHRF1, RPS3AP41, RPS3AP25, CDC45, YDJC, TFR2, SLC38A5, DKC1, RPS3AP5, SMARCA2, MCM5, GFI1B, CPED1, SFPQ, PKLR, CBFB, NEU3, LAT2, RAC2, PLAC8, RCC1, NCAPD3, CRHBP

Transcription factor: MYB (MYB proto-oncogene, transcription factor)
